Organism: Homo sapiens
Source: DisGeNET, all sources
Class: Finding

Score 0.1 to 0.3 (28):
B2M, CDK4, CFTR, CPT2, DDIT3, DHCR7, TYMP, BPTF, FUS, MDM2, POLG, PRSS1, SGSH, SON, SPINK1, SLC35A2, WFS1, HMGA2, ST3GAL5, PIGQ, CTRC, TXN2, FLVCR1, QRICH1, VPS11,
NMNAT1, AFG2A, LAMA1

Disease: Gastrointestinal dysmotility
UMLS: C1836923
